egg laying response to drug variant
Caenorhabditis elegans, WormBase phenotype annotations

Characteristic response to drugs with respect to egg-laying behavior varies compared to control.

Identifier: WBPhenotype:0001101
Parent terms: is a drug response variant; is a egg laying variant
Child terms with annotated genes: egg laying levamisole resistant (36); egg laying imipramine resistant (66); egg laying phentolamine resistant (23); egg laying imipramine hypersensitive (2); egg laying serotonin variant (62); egg laying response to muscimol variant (2)

Genes whose perturbation gives this phenotype (19):
- 21ur-5298 (ncRNA): (allele) WBPaper00039822
- egl-1 (Programmed cell death activator egl-1): (allele) WBPaper00038382
- egl-19 (Voltage-dependent L-type calcium channel subunit alpha): (allele) WBPaper00031871
- egl-23 (Potassium channel domain-containing protein): (allele) WBPaper00002305
- egl-30 (Guanine nucleotide-binding protein subunit alpha): (allele) WBPaper00002305
- egl-36 (Potassium voltage-gated channel protein egl-36): (allele) WBPaper00002305
- exp-2 (BTB domain-containing protein): (allele) WBPaper00002305
- exp-3: (allele) WBPaper00002305
- hlh-17 (Helix-loop-helix protein 17): (allele) WBPaper00039822
- kcc-2 (K+/Cl-Cotransporter): (allele) WBPaper00035082
- ser-1 (G-protein coupled receptors family 1 profile domain-containing protein): (allele) WBPaper00028900
- sup-10 (Putative potassium channel regulatory protein sup-10): (allele) WBPaper00002305
- sup-9 (Two pore potassium channel protein sup-9): (allele) WBPaper00002305
- tdc-1 (Tyrosine decarboxylase): (allele) WBPaper00038382
- unc-103 (Cyclic nucleotide-binding domain-containing protein;Potassium voltage-gated channel unc-103): (allele) WBPaper00002305
- unc-43 (Calcium/calmodulin-dependent protein kinase II association-domain domain-containing protein;Calcium/calmodulin-dependent protein kinase type II): (allele) WBPaper00002305
- unc-49 (Gamma-aminobutyric acid receptor subunit beta;Neur_chan_memb domain-containing protein;Neurotransmitter-gated ion-channel ligand-binding domain-containing protein;Neurotransmitter-gated ion-channel transmembrane domain-containing protein;uncharacterized protein): (allele) WBPaper00035082
- unc-58 (Potassium channel domain-containing protein;Uncoordinated protein 58): (allele) WBPaper00002305
- unc-93 (Putative potassium channel regulatory protein unc-93): (allele) WBPaper00002305

Further genes annotated to more specific terms (70):
abts-1, bath-42, C05D2.11, cnb-1, cnp-3, daf-4, egl-10, egl-11, egl-12, egl-13, egl-14, egl-15, egl-17, egl-2, egl-20, egl-21, egl-24, egl-26, egl-27, egl-28, egl-31, egl-32, egl-33, egl-34, egl-37,
egl-38, egl-4, egl-42, egl-43, egl-44, egl-45, egl-46, egl-47, egl-49, egl-5, egl-50, egl-6, egl-8, egl-9, her-1, hlh-3, let-60, lin-29, lin-7, mod-1, mpz-1, nmgp-1, paqr-2, scpl-1, sdc-1,
sel-10, sem-3, ser-4, srf-10, srf-3, srf-4, srf-8, srf-9, syd-2, tax-6, tra-2, unc-10, unc-36, unc-53, unc-54, unc-59, unc-70, unc-8, unc-85, unc-86
